Organism: Homo sapiens
Source: Harmonizome dataset PFOCR Pathway Figure Associations 2024
Set type: pathway
Association: protein-pathway associations extracted from figures in published literature
Measurement: association by literature curation

Genes (33):
MAPKAPK3, DAXX, DUSP7, MAP2K3, MAPKAPK5, MAPK8IP1, MAPK14, PAK1, MAP2K2, MAP2K7, ADRA2A, MAP3K3, MINK1, GRB2, TNFRSF6B, FGFR1, TNF, ATF2, RGS4, MAP3K11, PAK2, TRADD, STAT1, MAPK8, MAPK7,
TRAF2, PRKCG, MAP3K12, MAP3K4, MAPK3, MAPK1, SP1, YWHAE

Gene set: PMC2585009__F4
HIV-1 Activates Macrophages Independent of Toll-Like Receptors (Pathway Figure Optical Character Recognition, )
Study: PMC2585009
Link: https://pfocr.wikipathways.org/figures/PMC2585009__F4.html
